Organism: Homo sapiens
Source: Enrichr library Tissue Protein Expression from ProteomicsDB
Set type: proteins with high abundance in a cell line or tissue by mass spectrometry
Resource: https://www.proteomicsdb.org/

Genes (301):
ABCB10, ABHD16B, ACTL8, ACVR2A, ADRA1B, ADTRP, AGPAT2, ALG9, AMPD1, ANO1, ANXA2P2, APCDD1L, ARHGEF25, ARMCX5, ARMH4, ATM, BAALC, BATF2, BCORP1, BMP7, BRWD1, BTBD19, BTNL2, C11orf65, C15orf61,
C1QL1, C9orf85, CABLES1, CALHM5, CATR1, CCDC88A, CCNQ, CDK3, CEBPA, CELA1, CELF4, CIMAP1D, CIRBP-AS1, CLDN1, CLDN9, CLEC10A, CNNM1, CNTF, CNTNAP3, CPEB1, CSTL1, CXCL11, CXCR5, CXXC4, DAOA,
DCT, DEF8, DENND10P1, DHRS12, DHRS3, DLC1, DLGAP1, DLX1, DMRTC2, DNAAF8, DOC2B, DPY19L1, DSE, DUSP1, DYNLT2B, DYNLT4, EAPP, EFCAB11, EGR4, ELOVL7, EN2, EPHA3, EPHB6, ERBB3, ERCC3,
ESPNL, FADS1, FAM168B, FANCA, FBXL16, FBXO48, FEV, FNDC5, FOXB2, FOXE1, FOXRED1, FYN, GATA1, GATA5, GBA1, GFI1B, GNG13, GPR75, GRID2IP, HCFC1R1, HEMK1, HENMT1, HEY1, HHAT, HHEX,
HILPDA, HMMR, HMX2, HOXC4, HOXC5, HS3ST6, HSF4, HSPB9, IFNA2, IFT80, IKZF5, IL12B, IL15, IL17A, IL20RA, IL33, IL33R, IL5, IRX3, ITGA10, JAG2, KCNB1, KCNN4, KCTD19, KIAA0040,
KIRREL3, KLF1, KLF7, KLRC3, KRCC1, KRTAP19-5, L3MBTL4, LHX4, LINC00299, LIPM, LOXL4, LRTM2, MACO1, MAGEA6, MAGEB6, MAGEE2, MAP7, MARCHF1, MBOAT1, MDS2, MMS22L, MORC1, MR1, MS4A7, MYO5C,
NAA60, NCAPD3, NCAPG, NECAB2, NECAB3, NEUROG2, NFE2, NICN1, NIPAL3, NPBWR2, NPTXR, NSUN5P2, OAZ1, OCSTAMP, OLIG1, OR2L8, OR2Z1, OR4D6, OR4K15, OR4K17, OR51G2, OR52Z1, OR5AC1, OR5F1, OR6J1,
P2RY4, PABPC1L, PCDHGA2, PDZD9, PGAP4, PGLYRP4, PIERCE1, PIGN, PITX1, PITX3, PKD1L3, PKN2, PLAAT4, PLAG1, PLEKHG7, PNPLA3, PNPLA5, POLH, POU3F2, PROP1, PRR23E, PRR25, PRR7, PRSS48, PSCA,
PSTK, PTPRQ, PVRIG, RASGEF1C, RDH10, RGPD5, RGS20, RGS8, RHCG, RIMBP3, RIMS3, RNASEL, RNF133, RORB, SAG, SAMD9L, SBNO1, SCN1B, SERPINA2, SERTAD2, SHC4, SHISA3, SHPRH, SIK3, SIVA1,
SLC14A2, SLC15A1, SLC16A7, SLC22A20P, SLC29A4, SLC30A5, SLC35B1, SLC43A3, SLC48A1, SMAGP, SMOX, SPAG5, SPNS3, SPSB2, SRD5A3, SRRD, SRY, SS18L2, SSX1, SYNPR, TAC1, TAS2R38, TAS2R8, TBC1D25, TBC1D29P,
TBX5, TCERG1L, THAP8, TIMP3, TLCD1, TM4SF20, TMEM101, TMEM154, TMEM158, TMEM165, TMEM179, TMEM18, TMEM45B, TMTC2, TMX2, TNFAIP1, TNMD, TRAT1, TRIB2, TSPO, TTC24, TTLL1, TWIST1, TXNIP, UBAC2,
UNC93B1, ZBTB25, ZBTB41, ZC3H11D, ZDHHC5, ZFHX3, ZNF107, ZNF140, ZNF154, ZNF20, ZNF227, ZNF266, ZNF345, ZNF367, ZNF440, ZNF548, ZNF571, ZNF573, ZNF577, ZNF600, ZNF619, ZNF627, ZNF765, ZNF839, ZSWIM6,
ZSWIM7

Gene list: UPCI:SCC016
